Set: phagocytic vesicle (GO:0045335)
Species: Caenorhabditis elegans
Database: WormEnrichr library GO Cellular Component AutoRIF Predicted zscore
Set type: genes predicted for the term from their co-expression with genes already linked to it

Genes (200):
cdc-25.2, gsp-2, tol-1, ain-2, C33A11.2, C06B8.7, ssl-1, grk-1, ipla-2, dpy-22, Y71A12B.18, syd-2, rbr-2, unc-84, set-16, cbp-1, unc-40, daf-1, sam-10, pqn-41, M02E1.1, nhr-4, fbxc-51, tres-1, lgl-1,
lsy-22, lat-1, fox-1, pbrm-1, gei-4, F54C8.6, ldb-1, xpo-1, adr-1, hrpa-1, F36D4.5, mtm-3, cls-3, unc-70, gei-8, let-418, dip-2, ogt-1, ddr-2, pqn-53, let-526, sys-1, K04B12.2, mbk-2, atg-2,
epn-1, F38B7.3, hmg-1.2, efn-4, cyk-1, coh-1, unc-33, lgg-2, nosr-1, sor-1, sup-37, swan-2, nurf-1, lsy-12, T24B8.3, C05D9.7, nra-3, K10B3.5, swsn-4, mab-20, src-1, T28B8.1, ced-9, bath-43, ceh-20,
C06A6.2, dpy-28, cnt-2, igcm-3, K10C3.4, dct-1, sax-3, cpt-1, cst-1, sup-17, lin-59, C52B9.8, rho-1, R04E5.8, hmr-1, mig-38, sma-9, scd-1, gex-2, F53A2.9, cdh-4, hrpr-1, pqe-1, T26C12.3, chdp-1,
F20C5.6, ceh-58, arrd-4, mel-11, bet-1, chd-7, swsn-1, egl-27, his-72, ztf-29, sup-26, mtm-5, spk-1, ten-1, magi-1, ZK484.3, chd-3, zfp-1, Y43F8C.3, pix-1, cit-1.2, swsn-7, ztf-13, sli-1, ing-3,
tbc-1, asd-1, pkn-1, sur-2, sop-2, top-2, dpy-27, ksr-1, miz-1, F59C12.3, tam-1, K09F5.6, F54B11.5, spc-1, epg-7, nlr-1, skr-21, Y39G10AR.11, nrd-1, nhr-20, ptp-3, toca-1, daf-3, baz-2, sdn-1,
atf-6, hmp-1, hpk-1, F26F12.3, inx-3, nsy-1, cam-1, C35E7.5, vab-1, atg-18, dlg-1, F46H5.4, sqst-1, nhl-3, T28B11.1, emb-5, F31A3.5, kal-1, F48F7.6, pqn-21, plx-1, skr-19, jmjd-2, T09B4.5, mig-10,
bet-2, snx-27, afd-1, epc-1, pis-1, ags-3, die-1, dpy-21, C09E7.4, mig-2, htz-1, spat-3, lin-66, EEED8.15, alg-2, attf-2, csk-1, cht-1, wdfy-3, ebax-1, cdc-14, rig-4, bath-9, wnk-1, pxd-1
